# Human rhinovirus A11 full_polyprotein 1..2153

Organism: Homo sapiens
Source: Enrichr library Virus-Host PPI P-HIPSTer 2020
Set type: human proteins that interact, or are predicted to interact, with a virus or viral protein
Resource: http://phipster.org/

Genes (72):
APP, ARHGEF4, ATM, ATP1B1, BAG3, BRCA1, C4BPA, C4BPB, CD46, CD55, CD8A, CDK2, CFH, CFHR1, CFHR2, CFHR3, CFHR4, CFHR5, CSMD1, CSMD3, CSNK2A1, CUL1, EGFR, ELAVL1, EP300,
ERBB2, EVL, EZR, FASLG, FBLN7, FN1, GRB2, GSK3B, H2BC21, H3-4, H3C1, HSPA5, ICAM1, ICAM4, ITGA4, LILRB1, LILRB2, NPM1, PFAS, SELE, SELP, SFN, SQSTM1, SRC, SRPK2,
SRPX, STAT1, STAT3, SUMO2, SVEP1, TARS1, TERF1, TERF2, TP53, TRIB3, TRIM28, UBC, UBD, VARS1, VCAM1, VSTM2B, YWHAB, YWHAE, YWHAG, YWHAH, YWHAQ, YWHAZ
